# amaurosis

Organism: Homo sapiens
Source: Harmonizome dataset GeneRIF Biological Term Annotations
Set type: biological term
Association: gene-biological term associations from literature-supported statements describing functions of genes
Measurement: association by literature curation

Genes (35):
ABCA4, AHI1, AIPL1, ALMS1, BBS4, CEP290, CHM, CNGA3, CNGB3, CRB1, CRX, ELOVL4, ENO2, GUCY2D, IMPDH1, IQCB1, KCNJ13, LCA5, LRAT, MYO7A, NMNAT1, NRL, NUB1, NXNL1, PDC,
RD3, RDH12, RP1, RPE65, RPGRIP1, SLC19A2, SPATA7, TULP1, UBD, USH2A
